positive regulation of nitric-oxide synthase activity
Sus scrofa, Gene Ontology annotations

Any process that activates or increases the activity of the enzyme nitric-oxide synthase.

Identifier: GO:0051000
Synonyms: nitric-oxide synthase activator; NOS activator; positive regulation of NOS activity; up regulation of nitric-oxide synthase activity; up-regulation of nitric-oxide synthase activity; upregulation of nitric-oxide synthase activity
Parent terms: is a regulation of nitric-oxide synthase activity; is a positive regulation of oxidoreductase activity
Aspect: biological process
Evidence codes: ISS sequence or structural similarity

Genes annotated directly (1):
- ESR1 (estrogen receptor 1): involved in, ISS
